Disease: middle cerebral artery infarction
Species: Danio rerio
Database: Alliance of Genome Resources disease annotations
Description: NECROSIS occurring in the MIDDLE CEREBRAL ARTERY distribution system which brings blood to the entire lateral aspects of each CEREBRAL HEMISPHERE. Clinical signs include impaired cognition; APHASIA; AGRAPHIA; weak and numbness in the face and arms, contralaterally or bilaterally depending on the infarction.
Identifier: DOID:3525
Synonyms: cerebral infarction, middle cerebral artery; Left Middle Cerebral Artery Infarction; MCA Infarction; MCAO; Middle Cerebral Artery Circulation Infarction; Middle Cerebral Artery Embolic Infarction
Parent terms: is a cerebral infarction; is a cerebral arterial disease
Evidence codes: IEA electronic annotation

Associated genes (163):
- abcc8b (ATP binding cassette subfamily C member 8b): implicated via orthology, IEA based on Abcc8 (Rno)
- agt: marker via orthology, IEA based on Agt (Rno)
- aifm1: marker via orthology, IEA based on Aifm1 (Rno)
- ak1: marker via orthology, IEA based on Ak1 (Rno)
- ap2b1: marker via orthology, IEA based on Ap2b1 (Rno)
- apaf1: marker via orthology, IEA based on Apaf1 (Rno)
- apcs: implicated via orthology, IEA based on CRP (Hsa)
- apoea: implicated via orthology, IEA based on Apoe (Rno)
- apoeb: implicated via orthology, IEA based on Apoe (Rno)
- appa: marker via orthology, IEA based on App (Rno)
- appb: marker via orthology, IEA based on App (Rno)
- bada: implicated via orthology, IEA based on Bad (Rno)
- badb: implicated via orthology, IEA based on Bad (Rno)
- baxa: marker via orthology, IEA based on Bax (Rno)
- bcan: marker via orthology, IEA based on Bcan (Rno)
- bcl2a: marker via orthology, IEA based on Bcl2 (Rno)
- bdnf: marker via orthology, IEA based on Bdnf (Rno)
- becn1 (beclin 1, autophagy related): implicated via orthology, IEA based on Becn1 (Rno)
- bnip3 (BCL2 interacting protein 3): marker via orthology, IEA based on Bnip3 (Rno)
- bnip3la: marker via orthology, IEA based on Bnip3l (Rno)
- bnip3lb: marker via orthology, IEA based on Bnip3l (Rno)
- c3a.1: marker via orthology, IEA based on C3 (Rno)
- c3a.2: marker via orthology, IEA based on C3 (Rno)
- c3a.4: marker via orthology, IEA based on C3 (Rno)
- calca: marker via orthology, IEA based on Calca (Rno)
- camk2a: marker via orthology, IEA based on Camk2a (Rno)
- casp3a: marker via orthology, IEA based on Casp3 (Rno)
- casp3b: marker via orthology, IEA based on Casp3 (Rno)
- casp6a: marker via orthology, IEA based on Casp6 (Rno)
- casp6b.1: marker via orthology, IEA based on Casp6 (Rno)
- casp6b.2: marker via orthology, IEA based on Casp6 (Rno)
- cldn5a: marker via orthology, IEA based on Cldn5 (Rno)
- creb1a: implicated via orthology, IEA based on Creb1 (Rno)
- creb1b: implicated via orthology, IEA based on Creb1 (Rno)
- crhb: marker via orthology, IEA based on Crh (Rno)
- crp3: implicated via orthology, IEA based on CRP (Hsa)
- crp4: implicated via orthology, IEA based on CRP (Hsa)
- crp5 (c-reactive protein, pentraxin-related 5): implicated via orthology, IEA based on CRP (Hsa)
- crp6: implicated via orthology, IEA based on CRP (Hsa)
- crp7: implicated via orthology, IEA based on CRP (Hsa)
- crtc1a: marker via orthology, IEA based on Crtc1 (Rno)
- csf3a: implicated via orthology, IEA based on CSF3 (Hsa) | marker via orthology, IEA based on Csf3 (Rno)
- csf3b: implicated via orthology, IEA based on CSF3 (Hsa)
- cxcr3.1: marker via orthology, IEA based on Cxcr3 (Rno)
- cxcr3.3: marker via orthology, IEA based on Cxcr3 (Rno)
- dicer1 (dicer 1, ribonuclease III): marker via orthology, IEA based on Dicer1 (Rno)
- dnmt3aa: implicated via orthology, IEA based on Dnmt3a (Rno)
- dnmt3ab: implicated via orthology, IEA based on Dnmt3a (Rno)
- dynll1: marker via orthology, IEA based on Dynll1 (Rno)
- egr1: marker via orthology, IEA based on Egr1 (Rno)
- egr2b: marker via orthology, IEA based on Egr2 (Rno)
- egr4: marker via orthology, IEA based on Egr4 (Rno)
- eif2s1a: implicated via orthology, IEA based on Eif2s1 (Rno)
- eif2s1b: implicated via orthology, IEA based on Eif2s1 (Rno)
- epcam: marker via orthology, IEA based on Epcam (Rno)
- ephb2a: marker via orthology, IEA based on Ephb2 (Rno)
- epoa: implicated via orthology, IEA based on EPO (Hsa)
- epob: implicated via orthology, IEA based on EPO (Hsa)
- ercc6: marker via orthology, IEA based on Ercc6 (Rno)
- fgf2: marker via orthology, IEA based on Fgf2 (Rno)
- gap43: marker via orthology, IEA based on Gap43 (Rno)
- gapdh: implicated via orthology, IEA based on Gapdh (Rno)
- gdnfa (glial cell derived neurotrophic factor a): implicated via orthology, IEA based on Gdnf (Rno)
- gdnfb: implicated via orthology, IEA based on Gdnf (Rno)
- ghrl: implicated via orthology, IEA based on Ghrl (Rno)
- glula (glutamate-ammonia ligase (glutamine synthase) a): marker via orthology, IEA based on Glul (Rno)
- glulb: marker via orthology, IEA based on Glul (Rno)
- grin1a (glutamate ionotropic receptor NMDA type subunit 1a): marker via orthology, IEA based on Grin1 (Rno)
- grin2aa: marker via orthology, IEA based on Grin2a (Rno)
- grin2ba: marker via orthology, IEA based on Grin2b (Rno)
- grin2bb: marker via orthology, IEA based on Grin2b (Rno)
- grin3a: marker via orthology, IEA based on Grin3a (Rno)
- grin3ba: marker via orthology, IEA based on Grin3b (Rno)
- grin3bb: marker via orthology, IEA based on Grin3b (Rno)
- grpel1: marker via orthology, IEA based on Grpel1 (Rno)
- gsk3ba: implicated via orthology, IEA based on Gsk3b (Rno)
- hamp: marker via orthology, IEA based on Hamp (Rno)
- has2: marker via orthology, IEA based on Has2 (Rno)
- hdac9b: marker via orthology, IEA based on Hdac9 (Rno)
- hif1aa: implicated via orthology, IEA based on Hif1a (Rno)
- hif1ab: implicated via orthology, IEA based on Hif1a (Rno)
- hmgb1a: marker via orthology, IEA based on Hmgb1 (Rno)
- hmgb1b: marker via orthology, IEA based on Hmgb1 (Rno)
- hmox1a (heme oxygenase 1a): implicated via orthology, IEA based on HMOX1 (Hsa), Hmox1 (Rno) | marker via orthology, IEA based on Hmox1 (Rno)
- hmox1b: implicated via orthology, IEA based on HMOX1 (Hsa)
- hp: marker via orthology, IEA based on Hp (Rno)
- hspa4a: implicated via orthology, IEA based on Hspa4 (Rno)
- hspa4b: implicated via orthology, IEA based on Hspa4 (Rno)
- htra2-10: marker via orthology, IEA based on Htra2 (Rno)
- htra2-14: marker via orthology, IEA based on Htra2 (Rno)
- htra2-3: marker via orthology, IEA based on Htra2 (Rno)
- htra2-4: marker via orthology, IEA based on Htra2 (Rno)
- htra2-6: marker via orthology, IEA based on Htra2 (Rno)
- htra2-7: marker via orthology, IEA based on Htra2 (Rno)
- hvcn1: implicated via orthology, IEA based on Hvcn1 (Rno)
- il1b: marker via orthology, IEA based on Il1b (Rno)
- il1fma: implicated via orthology, IEA based on IL1RN (Hsa)
- il6: marker via orthology, IEA based on Il6 (Rno)
- irf4a: marker via orthology, IEA based on Irf4 (Rno)
- irf4b: marker via orthology, IEA based on Irf4 (Rno)
- irf4l: marker via orthology, IEA based on Irf4 (Rno)
- mag (myelin associated glycoprotein): implicated via orthology, IEA based on Mag (Rno)
- mapk1: implicated via orthology, IEA based on Mapk1 (Rno)
- mapk3: implicated via orthology, IEA based on Mapk3 (Rno)
- maptb: marker via orthology, IEA based on Mapt (Rno)
- mmp9: marker via orthology, IEA based on Mmp9 (Rno)
- mtor: implicated via orthology, IEA based on Mtor (Rno)
- nae1: marker via orthology, IEA based on Nae1 (Rno)
- nampt4.1: implicated via orthology, IEA based on Nampt (Rno)
- ncam1a: implicated via orthology, IEA based on NCAM1 (Hsa), Ncam1 (Rno)
- ncam1b: implicated via orthology, IEA based on NCAM1 (Hsa), Ncam1 (Rno)
- nfe2l2a: implicated via orthology, IEA based on Nfe2l2 (Rno)
- nfkbiab: marker via orthology, IEA based on Nfkbia (Rno)
- ngfa: implicated via orthology, IEA based on Ngf (Rno)
- ngfb (nerve growth factor b (beta polypeptide)): implicated via orthology, IEA based on Ngf (Rno)
- ngfrb: implicated via orthology, IEA based on Ngfr (Rno)
- nod2: marker via orthology, IEA based on Nod2 (Rno)
- nos2a: marker via orthology, IEA based on Nos2 (Rno)
- nos2b: marker via orthology, IEA based on Nos2 (Rno)
- nox1: marker via orthology, IEA based on Nox1 (Rno)
- nrg1: implicated via orthology, IEA based on NRG1 (Hsa)
- ntrk2a: marker via orthology, IEA based on Ntrk2 (Rno)
- ogg1: marker via orthology, IEA based on Ogg1 (Rno)
- park7: implicated via orthology, IEA based on PARK7 (Hsa)
- parp1: marker via orthology, IEA based on Parp1 (Rno)
- pawr: marker via orthology, IEA based on Pawr (Rno)
- pdgfra: implicated via orthology, IEA based on Pdgfra (Rno)
- pdgfrb: implicated via orthology, IEA based on Pdgfrb (Rno)
- polb: marker via orthology, IEA based on Polb (Rno)
- prkcg: marker via orthology, IEA based on PRKCG (Hsa)
- ptprz1a: marker via orthology, IEA based on Ptprz1 (Rno)
- ptprz1b: marker via orthology, IEA based on Ptprz1 (Rno)
- rbfox3a: marker via orthology, IEA based on Rbfox3 (Rno)
- rbfox3b: marker via orthology, IEA based on Rbfox3 (Rno)
- rpl28: marker via orthology, IEA based on Rpl28 (Rno)
- runx1: implicated via orthology, IEA based on Runx1 (Rno)
- s100b: marker via orthology, IEA based on S100b (Rno)
- serpine1: marker via orthology, IEA based on Serpine1 (Rno)
- serpinf1: implicated via orthology, IEA based on Serpinf1 (Rno)
- shha: implicated via orthology, IEA based on SHH (Hsa)
- shhb: implicated via orthology, IEA based on SHH (Hsa)
- si:busm1-sl7.7 (si:busm1-sl7.7): marker via orthology, IEA based on Htra2 (Rno)
- si:dkey-10b15.8 (si:dkey-10b15.8): marker via orthology, IEA based on Htra2 (Rno)
- slc12a2: marker via orthology, IEA based on SLC12A2 (Hsa) | implicated via orthology, IEA based on Slc12a2 (Rno)
- slc12a2l: marker via orthology, IEA based on SLC12A2 (Hsa) | implicated via orthology, IEA based on Slc12a2 (Rno)
- slc1a2a: marker via orthology, IEA based on Slc1a2 (Rno)
- slc1a2b: marker via orthology, IEA based on Slc1a2 (Rno)
- slc2a1a: marker via orthology, IEA based on Slc2a1 (Rno)
- slc9a1a (solute carrier family 9 member A1a): implicated via orthology, IEA based on Slc9a1 (Rno)
- slc9a1b: implicated via orthology, IEA based on Slc9a1 (Rno)
- snap91a: marker via orthology, IEA based on Snap91 (Rno)
- snap91b: marker via orthology, IEA based on Snap91 (Rno)
- sod1: implicated via orthology, IEA based on Sod1 (Rno)
- tgfb1a (transforming growth factor, beta 1a): marker via orthology, IEA based on Tgfb1 (Rno)
- th: marker via orthology, IEA based on Th (Rno)
- tlr4ba: marker via orthology, IEA based on Tlr4 (Rno)
- tnfa: marker via orthology, IEA based on Tnf (Rno) | implicated via orthology, IEA based on Tnf (Rno)
- tnfrsf1a: implicated via orthology, IEA based on Tnfrsf1a (Rno)
- upp1: marker via orthology, IEA based on Upp1 (Rno)
- vegfaa: implicated via orthology, IEA based on Vegfa (Rno)
- vegfab: implicated via orthology, IEA based on Vegfa (Rno)
- xrcc1: marker via orthology, IEA based on Xrcc1 (Rno)
- zgc:153993: marker via orthology, IEA based on Bax (Rno)
